acetylsalicylic acid
Homo sapiens, DrugCentral

Targets (5):
- GGT1 (gamma-glutamyltransferase 1): pIC50 4.44; enzyme
- PTGS2 (prostaglandin-endoperoxide synthase 2): inhibitor; mechanism of action; pIC50 5.12; enzyme
- PTGS1 (prostaglandin-endoperoxide synthase 1): inhibitor; mechanism of action; pIC50 5.77; enzyme
- ASIC3 (acid sensing ion channel subunit 3): blocker; pIC50 4; ion channel
- NAPRT (nicotinate phosphoribosyltransferase): pKi 9.3; enzyme
